# Znf410 (zinc finger protein 410)

Organism: Mus musculus
Source: TFLink, small-scale evidence

Targets (1):
- Mmp1a (matrix metallopeptidase 1a (interstitial collagenase)): inferred by curator [TRRUST]; PMID 29087512, 12370286
